Organism: Homo sapiens
Source: Probes & Drugs

Targets (6):
- ADRA1A (adrenoceptor alpha 1A): biochemical pActivity 9.0
- ADRA2B (adrenoceptor alpha 2B): cellular pActivity 7.0
- CYP1A2 (cytochrome P450 family 1 subfamily A member 2): biochemical pActivity 4.4
- CYP3A4 (cytochrome P450 family 3 subfamily A member 4): biochemical pActivity 4.8
- LEF: biochemical pActivity 4.8
- TSHR (thyroid stimulating hormone receptor): biochemical pActivity 4.4

Compound: ARC239
